microRNA: hsa-miR-150-5p
Species: Homo sapiens
Database: DIANA-TarBase v9

Targets supported by HITS-CLIP (451):
ESD, FAT3, BIRC6, TIMP3, TM2D1, ATG2B, EFNA5, RNPEP, E2F3, MLLT6, ARID1B, HMGCS1, WAPL, DPM1, PCSK2, FBN1, SEZ6L, ENSG00000258790, ADD3, NCS1, SOWAHC, ENSG00000285777, GDI1, HGSNAT, WDR59,
KLHL12, TBR1, WDR75, KDM1B, RANBP6, HEATR5B, ANP32E, CACTIN, CP, GRIN2B, BRAF, LINGO2, KBTBD6, CD2BP2, ARIH2, PRKAA2, PPP4R1, INTU, NCOA1, MCTS2, MEIS2, RBM12B, ALG13, ENSG00000258465, PUM1,
TSPOAP1, FRYL, MRFAP1, ADAM22, PNMA1, SMARCD1, NDUFA12, CIC, CCDC22, SMC3, MAPK8, LRP1, HNRNPUL2, SEMA6A, METAP1, CDH2, LMBRD2, HK1, GOSR1, MAP3K20, ATL2, SLC25A6, USP9Y, MSH3, HECTD4,
METAP2, DYNC1H1, HIPK3, MEF2C, YAP1, GABRB2, PITPNC1, ATP8A2, SORT1, LRRN3, MARCHF6, ZC3H12C, DOK4, CPNE8, KMT5B, EIF3CL, HOOK1, CALR, STAT1, KLHDC10, NTN4, ACLY, MRPL24, RPAP2, PEAK1,
CHL1, SCARB2, FNIP1, NUTF2, FGD4, PLP2, SYT16, POLR3G, NEMF, CNTNAP1, FBXL20, ABHD2, CRTC2, MFSD11, USP4, RNF11, MAP3K11, GALNT1, ENSG00000264058, TEX2, SYNE1, LPIN1, BMPR1B, TPP2, SCN1A,
NSD2, DMXL2, RORB, ZNF514, PPIL4, PHGDH, MEX3A, FBXW2, USP48, DISP3, C1QBP, CD63, HSPA4, DTL, FKBP8, KANSL3, TRIM59-IFT80, MOGS, CLASP1, NEDD9, BCL11A, VAMP5, SLC4A10, GABBR2, ASB3,
SLC7A14, SVEP1, RANBP9, AGO3, PDE2A, TPM4, APBB1, MVP, AKAP11, KLHL15, MED14, RHOT1, HNRNPUL2-BSCL2, MAP1B, CRYZL1, USP54, NRXN3, FRY, PIK3CA, KIF21A, SMCR8, M6PR, XKR4, ASAP1, IER5,
FH, IREB2, DYNC2H1, ARHGAP42, SFT2D2, ZC3H15, UBE3D, AP2A1, PTPRD, GAD2, OSTF1, AGAP1, PGP, NOVA2, FGFR2, ACP1, KIAA2013, GHITM, POC1B-GALNT4, NETO1, GPR27, SURF6, ECM1, PKP4, ENSG00000289685,
RUNDC3B, TCERG1, GGNBP2, ZSCAN29, ALDH2, VAMP2, UNC13A, NEK10, SMARCA2, RPH3AL, HERC1, RTRAF, CPSF6, AP2B1, DKK3, ZMYM4, MACF1, BACH2, C1GALT1, TMEM63B, DELE1, PSMA6, NDUFV1, HACD3, ENSG00000260836,
PSME4, GRIA1, GTF2E2, GLUD1, AP1G1, CAMKK2, INTS10, SMC2, NCAM1, PRRC1, AKAP13, CEP20, RNPS1, BSDC1, THOC1, GSN, HUWE1, HCFC2, PTPRE, TGFB3, BTBD3, FOCAD, APC, BHLHE41, CNDP2,
GOLPH3L, ERC1, AP2M1, ENSG00000285130, CRYAB, MRPL15, PIK3R1, FOXK2, SLC33A2, TAX1BP1, ATG14, USP47, PPFIA1, ACO1, DCAF8, MAST3, DNAJC6, ZNRF1, NCBP1, TPR, CDK18, FBXW11, TMED5, OLFM2, SORL1,
USP12, USP24, PPP4R3A, ASTN1, NDUFS8, BCAS3, KDM3A, CFL2, TRPS1, SMARCA1, NEUROD6, MED13L, FAM174A, ACTN1, RSF1, CFAP57, KDM5A, PDZD2, PTP4A1, CAND1, MAPKAPK5, TRAPPC10, TOP2A, PPP1R15B, CERS5,
CTH, TAPT1, EXD2, ATP2A2, DDB1, RBBP5, IFT80, SYNRG, ZMYM2, GABRA1, KDM2B, CNTN5, CHGA, TMCO1, SMARCA5, PRPF6, IGF1R, PPP1R8, ANKRD45, RCN2, IER3IP1, POMT1, SLC30A4, RIMS2, DOCK1,
ARID5B, NFE2L2, TNRC6C, MED16, TEAD1, CAPRIN1, PGPEP1, GPRASP1, FAIM2, DDX56, TTC27, C18orf32, UTRN, SEPTIN9, ADGRB3, ABCD2, RAN, SGMS1, GALNT4, MRPS9, ACO2, SMARCE1, ZSWIM6, VTI1A, MLEC,
PPP1R26, SLIT2, SALL2, ISOC1, SORBS1, AKAP6, DUSP22, RAB5B, PAIP2B, RAD21, NPM1, PRRC2A, TMEM41B, PDCD4, CADPS, IVNS1ABP, ITGAV, RPS17, RAVER2, APPL1, ABLIM1, SCAMP1, TLN1, TENM1, RIMKLB,
TRPC1, NCOR1, GNAI2, RNF20, SOX10, MAN2A2, OCRL, EGFR, NECTIN3, MXI1, TBCEL, CALCOCO2, CCDC47, PALM2AKAP2, UBR5, BMPR2, SRSF8, HAX1, MAT1A, PIH1D1, SLC8A1, GPR158, ARF1, SEC23A, USP15,
SKIC8, HMGA2, VDAC3, CDH11, RAB8B, EGFL7, GALM, PRKCB, HSD17B11, WIPF1, NUP58, GIGYF2, NARS2, FER, RAPGEF2, HAUS2, PRRC2B, STK38L, DOCK5, ADH5, ELAC2, MECOM, ARMH3, PANK4, BOD1L1,
DNAJC16, UBE3A, STK17B, CCNB2, CTNNB1, STT3A, GRIA3, CA8, FNDC3A, WASHC5, ARHGEF10L, IGSF8, PRMT3, TYROBP, PPFIA2, API5, RPS29, QKI, ASH1L, VPS13A, IQCB1, PALS2, MAP4, NFIX, TSG101,
EPM2AIP1

Targets supported by HITS-CLIP, PAR-CLIP (42):
ACBD3, ACSL4, AKIRIN2, ALYREF, ATXN1, BACH1, BAZ2A, BCL9, CCNT2, CNST, CSNK2A1, DCUN1D5, DNAJC14, DPH5, EIF4A2, EIF4G2, ENO1, HSP90AB1, IKZF2, LMO3, LOC128125822, LSM3, MBD6, MED13, PAFAH1B2,
PFKFB3, PMPCB, PPP2CB, RABGGTB, RYR2, SCD, SF3B2, SPRED1, TENT4A, TET3, TLK1, TPI1, UBE2K, UBE2R2, UBR3, UNC13B, ZDHHC5

Targets supported by HITS-CLIP, PAR-CLIP, RNA-Seq (1):
- POM121C (POM121 transmembrane nucleoporin C)

Targets supported by HITS-CLIP, PAR-CLIP, qCLASH (2):
PICALM RAD23B

Targets supported by HITS-CLIP, RNA-Seq (8):
- ADIPOR2 (adiponectin receptor 2)
- CBX6 (chromobox 6)
- CPD (carboxypeptidase D)
- DISP2 (dispatched RND transporter family member 2)
- HNRNPAB (heterogeneous nuclear ribonucleoprotein A/B)
- RBPMS2 (RNA binding protein, mRNA processing factor 2)
- SRF (serum response factor)
- TNFRSF21 (TNF receptor superfamily member 21)

Targets supported by HITS-CLIP, qCLASH (2):
- ACTR2 (actin related protein 2)
- ACVR1B (activin A receptor type 1B)

Targets supported by Luciferase Reporter Assay (2):
- CBL (Cbl proto-oncogene)
- EGR2 (early growth response 2)

Targets supported by Luciferase Reporter Assay, PAR-CLIP (2):
- EP300 (EP300 lysine acetyltransferase)
- MYB (MYB proto-oncogene, transcription factor)

Targets supported by Luciferase Reporter Assay, Western Blot (1):
- ZEB1 (zinc finger E-box binding homeobox 1)

Targets supported by PAR-CLIP (272):
ACIN1, ACTBL2, ADD1, ADNP, AGO1, ALAD, ALDH1A2, AMMECR1, ANO10, ANXA11, ARF5, ARF6, ARHGAP10, ARHGDIA, ARID3A, ASPH, ATF7IP, ATP5F1B, ATP5MC2, ATXN7L3, BCL2L11, BRDT, BUB3, C17orf75, C9orf78,
CACUL1, CANX, CCAR2, CCDC6, CCDC71, CCND2, CCNT1, CCT3, CDC37L1, CDC50A, CDK4, CDKN1B, CELF1, CHEK1, CHST3, CNKSR3, CNPPD1, CNTNAP5, COX7A2, CPEB3, CREB1, CS, CSDE1, CSNK2A3, CTDSPL2,
CTSC, CUL3, DAB2IP, DDX3X, DDX6, DISP1, DNAH14, DPAGT1, DSEL, DUSP16, DYRK1A, EI24, EID1, EIF3A, EIF4G1, EIF5, ELF2, ELOA, EMSY, EPB41, EPC1, ERCC4, ETF1, EXOSC8, EZR,
FAM177B, FAM216A, FBXO41, FDPS, FIGNL1, FITM2, FKBP11, FOXRED1, FRAT2, FRRS1L, FSTL5, GBE1, GFM1, GID8, GINS1, GNB1, GPATCH2, GRHL1, GTF2A1, GTPBP3, H1-2, H3-3B, H4C8, HASPIN, HDGF,
HDLBP, HECTD1, HNRNPA2B1, HNRNPF, HNRNPL, IARS1, IGFBP3, IKBIP, INPP4A, INPP5A, INTS14, IRF2BP2, ISL1, ITGB5, ITPK1, JADE2, KAT7, KDM7A, KHSRP, KIF5B, KLF10, KLF6, LARP4, LARP7, LATS1,
LCOR, LDHB, LIMD1, LMNB1, LMO4, LOC112694756, LRP10, LSM14A, LTA4H, LUC7L2, MAN1B1, MAP3K10, MAP3K14, MARCHF7, MCL1, MCUR1, MEX3C, MKLN1, MLF2, MMP21, MON2, MOSMO, MOV10, MRPL17, MT-ND4,
MX2, MYL12A, N4BP2L2, NAV1, NCBP2, NCSTN, NDUFS1, NFAT5, NFIB, NOTCH2, NR1D1, NR1H2, NSD3, NUFIP2, NUMB, ODC1, P4HB, PARD6B, PARP16, PCDH7, PCNX1, PCNX3, PDE7A, PDE8A, PEBP1,
PGAM1, PHLDB2, PIK3CG, PIP4P1, PIWIL1, PKM, PLK3, PNPLA6, POLE3, POLQ, POLR2B, POLR2G, POU2F1, PPP2R1B, PRC1, PREX1, PRICKLE2, PRPF8, PRPS1, PRR3, PSMA5, PTK2, PURB, PYGL, RAB3GAP1,
RAB9A, RABEP1, RAC1, RARS1, RNF38, RPL5, RSL1D1, RSRP1, RSU1, SAMD8, SAV1, SCAF4, SEC22A, SERPINH1, SETD1B, SF3B1, SLC30A5, SMAD3, SMG1, SNX1, SNX18, SOD2, SOX5, SP1, SP3,
SPPL3, SPTLC1, SREK1, SRRM2, SSBP3, SSU72, STAU1, STIP1, STMP1, STT3B, TARS2, TENT4B, TENT5A, TFAP4, TGOLN2, THOC2, TM2D2, TMED7, TMEM177, TMEM43, TNFAIP8, TNPO3, TNRC6B, TRABD2B, TRAK1,
TRIM28, TUBA1A, TUBA1B, TUBA4A, TUSC2, TWNK, TYMS, UBN2, UGP2, UQCC6, UQCRQ, VLDLR, WDR26, WWP2, YTHDF3, ZBTB18, ZDHHC6, ZNF114, ZNF317, ZNF41, ZNF451, ZNF607

Targets supported by PAR-CLIP, RNA-Seq (3):
- ATXN1L (ataxin 1 like)
- DYNLL2 (dynein light chain LC8-type 2)
- SLC25A44 (solute carrier family 25 member 44)

Targets supported by PAR-CLIP, RNA-Seq, qCLASH (1):
- PERP (p53 apoptosis effector related to PMP22)

Targets supported by PAR-CLIP, qCLASH (4):
APH1A, FASN, TM9SF3, BTG2

Targets supported by RNA-Seq (45):
- ACAT1 (acetyl-CoA acetyltransferase 1)
- ACOT8 (acyl-CoA thioesterase 8)
- ACTA2 (actin alpha 2, smooth muscle)
- ATP9A (ATPase phospholipid transporting 9A)
- BIVM-ERCC5 (BIVM-ERCC5 readthrough)
- BRI3BP (BRI3 binding protein)
- CASP14 (caspase 14)
- CDRT4 (CMT1A duplicated region transcript 4)
- CEMIP (cell migration inducing hyaluronidase 1)
- CLNS1A (chloride nucleotide-sensitive channel 1A)
- CSNK1A1 (casein kinase 1 alpha 1)
- DCAF6 (DDB1 and CUL4 associated factor 6)
- DUSP5 (dual specificity phosphatase 5)
- EPAS1 (endothelial PAS domain protein 1)
- ETNK2 (ethanolamine kinase 2)
- FEZ2 (fasciculation and elongation protein zeta 2)
- GNPDA1 (glucosamine-6-phosphate deaminase 1)
- KCTD20 (potassium channel tetramerization domain containing 20)
- LCP1 (lymphocyte cytosolic protein 1)
- MRC2 (mannose receptor C-type 2)
- MVB12B (multivesicular body subunit 12B)
- MYL9 (myosin light chain 9)
- MYO1D (myosin ID)
- NT5DC2 (5'-nucleotidase domain containing 2)
- OGFRL1 (opioid growth factor receptor like 1)
- POM121 (POM121 transmembrane nucleoporin)
- PPFIA4 (PPFI scaffold protein A4)
- PRKCA (protein kinase C alpha)
- RAB6A (RAB6A, member RAS oncogene family)
- RFLNB (refilin B)
- SLC25A15 (solute carrier family 25 member 15)
- SLC35B4 (solute carrier family 35 member B4)
- SLC9A6 (solute carrier family 9 member A6)
- SMARCD2 (SWI/SNF related BAF chromatin remodeling complex subunit D2)
- SMIM11 (small integral membrane protein 11)
- ST3GAL5 (ST3 beta-galactoside alpha-2,3-sialyltransferase 5)
- ST6GALNAC6-1
- STK35 (serine/threonine kinase 35)
- STMN3 (stathmin 3)
- SYNPO (synaptopodin)
- TAGLN (transgelin)
- TMEM150A (transmembrane protein 150A)
- TPCN1 (two pore segment channel 1)
- TTLL12 (tubulin tyrosine ligase like 12)
- ZCCHC24 (zinc finger CCHC-type containing 24)

Targets supported by RNA-Seq, qCLASH (1):
NUDT3

Targets supported by qCLASH (40):
MAP2K3, CXCL5, HSPA8, BBC3, HSPA1B, LAPTM4A, VPS13C, HIC1, TUBB4B, ADCY3, MARCKSL1, RPS18, SELENOS, ATXN7L3B, LDLR, H2BC17, HNRNPA0, HERC4, TMEM256-PLSCR3, EIF4A1, FUBP1, ATP1A1, FLNA, HIF1AN, LGALS4,
SERBP1, ECE1, SOX12, TOP1, BAX, PABPN1, ERH, PRKCSH, IER3, ITGB4, PPP1R12C, JUN, RPS6KB1, SLC7A5, MT-ATP6
